# HEXETIDINE

Organism: Homo sapiens
Source: Probes & Drugs

Targets (11):
- CHRM2 (cholinergic receptor muscarinic 2): biochemical pActivity 5.5
- SLC6A4 (solute carrier family 6 member 4): biochemical pActivity 5.19
- CHRM1 (cholinergic receptor muscarinic 1): cellular pActivity 5.01
- SLC6A2 (solute carrier family 6 member 2): biochemical pActivity 5.1
- HTR1A (5-hydroxytryptamine receptor 1A): biochemical pActivity 5.46
- OPRM1 (opioid receptor mu 1): biochemical pActivity 5.31
- ADORA3 (adenosine A3 receptor): biochemical pActivity 4.97
- SLC6A3 (solute carrier family 6 member 3): biochemical pActivity 5.34
- DRD3 (dopamine receptor D3): biochemical pActivity 5.32
- KCNH2 (potassium voltage-gated channel subfamily H member 2): biochemical pActivity 6.12
- ADRA2A (adrenoceptor alpha 2A): biochemical pActivity 4.84
